Set: MP_ABNORMAL_CIRCULATING_TUMOR_NECROSIS_FACTOR_LEVEL
Species: Mus musculus
Database: MSigDB 2026.2.Mm, Mammalian Phenotype Ontology
Description: anomaly in the amount in the blood of a serum glycoprotein produced by activated macrophages and NK cells and involved in initiating local inflammatory responses, particularly by its action on the endothelium of local blood vessels; its actions result in increased vascular permeability and induction of expression of adhesion molecules on the endothelium
Exact source: MP:0008552

Members (146):
Snx8 Stat6 Nfkbia Ifi204 Clic4 Fos Siglec1 Nkg7 Wwp2 Prdx5 Il1r1 Nlrp3 Ccl2 Pilrb1 Traf2 Trp53 Ube2s N4bp1 Tmem106a Il27ra Peli1 Tmem268 Adora2b Tnfrsf1b Dusp1
Thbd Foxn1 Nfil3 Mif Cyrib Sarm1 Nfkbib Mstn Ifngr1 Tnfrsf1a Foxo1 Ticam1 Gpr101 Slc2a6 Lrrc19 Ncoa3 Sra1 Stx11 Apba3 Il10 Adam17 Prkce Mcpt1 Trem2 Sting1
Unc93b1 Dusp22 Zc3h12a Marchf2 Snrnp40 Slamf6 Tbc1d23 Il18 Arrb2 Dusp11 Pcsk1 Arid5a Mavs Lta Rc3h1 Tbk1 Smpdl3b Gt(ROSA)26Sor Flt3 Egr1 Enpp2 Prf1 Tnfaip8l2 Cav1 Trex1
Il10ra Bbs12 Il6ra Mvk Fasl Npy1r Cd209d Cd14 Parp1 Tradd Hck Brd2 Trim38 F3 C1qtnf4 Psmb10 Tnf Sod1 Ash1l Sh3bp2 Rab27a Lep Nfe2l2 Nod2 Itgal
Tlr2 C3 Cd19 Sgms1 Atp7b Ldlr Myd88 Hnrnpd Irak4 Mbl1 Zdhhc1 Ifi35 Mapkapk2 Ms4a7 Lrrc8e Hectd3 Il22 Tlr7 Stk38 Itln1 Rhbdf2 Nlrc3 Ramp1 Znfx1 Osmr
Foxp3 Lat2 Sirt3 Irak2 Msmp Trim8 Ffar2 Sectm1a Lif Mefv Mertk Irf5 Parg Lacc1 Ifit2 Nmi Cd44 S100a9 Cfhr1 Lgmn Mir146
